nucleus (GO:0005634)
Mus musculus, miEAA, GO Annotations indirect mature

microRNAs (783):
mmu-miR-6951-5p, mmu-miR-468-3p, mmu-miR-362-3p, mmu-miR-449a-5p, mmu-miR-682, mmu-miR-137-3p, mmu-miR-7a-2-3p, mmu-miR-3103-3p, mmu-miR-322-5p, mmu-miR-23b-5p, mmu-miR-3079-3p, mmu-miR-503-5p, mmu-miR-698-3p, mmu-miR-694, mmu-miR-466n-3p, mmu-miR-7212-3p, mmu-miR-188-5p, mmu-miR-28b, mmu-miR-196b-5p, mmu-miR-882, mmu-miR-1983, mmu-miR-463-3p, mmu-miR-106b-5p, mmu-miR-217-5p, mmu-miR-150-5p,
mmu-miR-878-5p, mmu-miR-666-5p, mmu-miR-494-3p, mmu-miR-669k-3p, mmu-miR-223-3p, mmu-miR-3967, mmu-miR-1955-3p, mmu-miR-6998-3p, mmu-miR-1900, mmu-miR-1839-3p, mmu-miR-5119, mmu-miR-3059-5p, mmu-miR-3086-5p, mmu-miR-1195, mmu-miR-208a-3p, mmu-miR-2861, mmu-miR-1964-5p, mmu-miR-741-3p, mmu-miR-30e-5p, mmu-let-7i-5p, mmu-miR-193a-3p, mmu-miR-344b-3p, mmu-miR-135b-5p, mmu-miR-296-5p, mmu-miR-880-3p,
mmu-miR-467e-5p, mmu-miR-770-5p, mmu-miR-1966-5p, mmu-miR-292a-5p, mmu-miR-465b-5p, mmu-miR-153-3p, mmu-miR-124-5p, mmu-miR-409-3p, mmu-miR-184-3p, mmu-miR-6940-3p, mmu-miR-3072-3p, mmu-miR-486a-5p, mmu-miR-382-3p, mmu-miR-3470a, mmu-miR-5107-5p, mmu-miR-3097-5p, mmu-miR-34b-3p, mmu-miR-1892, mmu-miR-883a-5p, mmu-miR-1904, mmu-miR-1954, mmu-miR-483-5p, mmu-miR-125a-3p, mmu-miR-3475-3p, mmu-miR-1198-5p,
mmu-miR-331-3p, mmu-miR-466a-3p, mmu-miR-434-3p, mmu-miR-764-5p, mmu-miR-1938, mmu-miR-411-5p, mmu-miR-10a-5p, mmu-miR-466f-3p, mmu-miR-879-3p, mmu-miR-1199-5p, mmu-miR-883a-3p, mmu-miR-376a-3p, mmu-miR-3085-3p, mmu-miR-1901, mmu-miR-5626-3p, mmu-miR-7000-3p, mmu-miR-7a-5p, mmu-miR-448-5p, mmu-miR-1b-3p, mmu-miR-1952, mmu-miR-871-5p, mmu-miR-105, mmu-miR-145a-5p, mmu-miR-27a-5p, mmu-miR-877-3p,
mmu-miR-1843a-3p, mmu-miR-212-3p, mmu-miR-742-3p, mmu-miR-3067-5p, mmu-miR-369-3p, mmu-miR-672-3p, mmu-miR-3971, mmu-miR-32-5p, mmu-miR-3082-5p, mmu-miR-206-3p, mmu-miR-148a-3p, mmu-miR-7035-3p, mmu-miR-24-3p, mmu-miR-3102-3p, mmu-miR-125b-5p, mmu-miR-5127, mmu-miR-155-5p, mmu-miR-3618-3p, mmu-miR-5118, mmu-miR-10a-3p, mmu-miR-7116-3p, mmu-miR-3113-5p, mmu-miR-450b-5p, mmu-miR-29a-5p, mmu-miR-615-5p,
mmu-miR-19b-3p, mmu-miR-378a-3p, mmu-miR-711, mmu-miR-200c-3p, mmu-miR-654-3p, mmu-miR-1930-5p, mmu-miR-539-3p, mmu-miR-7233-3p, mmu-miR-339-5p, mmu-miR-465a-5p, mmu-miR-669n, mmu-miR-351-5p, mmu-miR-219a-5p, mmu-miR-466l-3p, mmu-miR-133a-3p, mmu-miR-324-5p, mmu-miR-18b-5p, mmu-miR-466i-5p, mmu-miR-743a-3p, mmu-miR-471-5p, mmu-miR-3105-3p, mmu-miR-7025-5p, mmu-miR-23b-3p, mmu-miR-15b-5p, mmu-miR-384-5p,
mmu-miR-1843b-5p, mmu-miR-139-5p, mmu-miR-92a-3p, mmu-miR-17-3p, mmu-miR-669b-5p, mmu-miR-9-5p, mmu-miR-146b-5p, mmu-miR-495-3p, mmu-miR-3086-3p, mmu-miR-10b-5p, mmu-miR-199b-3p, mmu-miR-681, mmu-miR-212-5p, mmu-miR-452-3p, mmu-miR-6927-3p, mmu-miR-181c-3p, mmu-miR-1903, mmu-miR-302c-3p, mmu-miR-21a-5p, mmu-miR-224-5p, mmu-miR-1968-5p, mmu-miR-3961, mmu-miR-467h, mmu-miR-675-3p, mmu-miR-340-5p,
mmu-miR-3101-5p, mmu-miR-466c-5p, mmu-miR-20a-5p, mmu-miR-143-5p, mmu-miR-377-3p, mmu-miR-1927, mmu-miR-675-5p, mmu-miR-145b, mmu-miR-1894-3p, mmu-miR-1839-5p, mmu-miR-141-3p, mmu-miR-669m-3p, mmu-miR-6344, mmu-miR-376c-3p, mmu-miR-129-5p, mmu-miR-485-5p, mmu-miR-590-3p, mmu-miR-196a-5p, mmu-miR-190b-5p, mmu-miR-466n-5p, mmu-miR-149-5p, mmu-miR-1895, mmu-miR-363-5p, mmu-miR-449c-5p, mmu-miR-693-5p,
mmu-miR-23a-3p, mmu-miR-1a-3p, mmu-miR-133a-5p, mmu-miR-345-3p, mmu-miR-5134-5p, mmu-miR-485-3p, mmu-miR-6380, mmu-miR-546, mmu-miR-1962, mmu-miR-3093-3p, mmu-miR-3104-3p, mmu-miR-3108-5p, mmu-miR-1949, mmu-miR-721, mmu-miR-875-3p, mmu-miR-669f-3p, mmu-miR-3070-2-3p, mmu-miR-379-5p, mmu-miR-1981-5p, mmu-miR-98-5p, mmu-miR-185-5p, mmu-miR-1249-3p, mmu-miR-574-3p, mmu-miR-712-5p, mmu-miR-101c,
mmu-miR-669o-3p, mmu-miR-1941-3p, mmu-miR-27b-3p, mmu-miR-3084-3p, mmu-miR-592-5p, mmu-miR-484, mmu-miR-672-5p, mmu-miR-466q, mmu-miR-3060-3p, mmu-miR-327, mmu-miR-455-3p, mmu-miR-3089-5p, mmu-let-7d-5p, mmu-miR-3076-5p, mmu-miR-291a-3p, mmu-miR-1897-3p, mmu-miR-344c-3p, mmu-miR-1905, mmu-miR-3964, mmu-miR-344e-3p, mmu-miR-125b-1-3p, mmu-let-7f-5p, mmu-miR-466h-3p, mmu-miR-802-5p, mmu-miR-704,
mmu-miR-187-3p, mmu-miR-28a-5p, mmu-miR-743b-5p, mmu-miR-709, mmu-miR-323-3p, mmu-miR-130a-3p, mmu-miR-598-3p, mmu-miR-103-3p, mmu-miR-7055-3p, mmu-miR-191-5p, mmu-miR-878-3p, mmu-miR-99a-5p, mmu-miR-3470b, mmu-miR-344f-5p, mmu-miR-96-5p, mmu-miR-547-3p, mmu-miR-154-5p, mmu-miR-297a-5p, mmu-miR-463-5p, mmu-miR-489-3p, mmu-miR-3105-5p, mmu-miR-767, mmu-miR-3080-3p, mmu-miR-302b-3p, mmu-miR-703,
mmu-miR-1931, mmu-miR-876-5p, mmu-miR-3572-3p, mmu-let-7c-5p, mmu-miR-1933-5p, mmu-miR-92b-3p, mmu-miR-6715-3p, mmu-miR-339-3p, mmu-miR-135a-5p, mmu-miR-1967, mmu-miR-342-3p, mmu-miR-3099-3p, mmu-miR-204-5p, mmu-miR-202-3p, mmu-miR-378b, mmu-miR-34a-3p, mmu-miR-874-3p, mmu-miR-690, mmu-miR-542-3p, mmu-miR-465a-3p, mmu-miR-471-3p, mmu-miR-1953, mmu-miR-34b-5p, mmu-miR-216a-5p, mmu-miR-5112,
mmu-miR-497a-5p, mmu-miR-3063-3p, mmu-miR-1894-5p, mmu-miR-25-3p, mmu-miR-669a-3p, mmu-miR-290b-5p, mmu-miR-1258-5p, mmu-miR-421-5p, mmu-miR-199a-5p, mmu-miR-487b-3p, mmu-miR-466o-5p, mmu-miR-3083-5p, mmu-miR-3552, mmu-miR-181c-5p, mmu-miR-702-3p, mmu-miR-24-2-5p, mmu-miR-101a-3p, mmu-miR-99b-5p, mmu-miR-6908-3p, mmu-miR-382-5p, mmu-miR-466b-5p, mmu-miR-540-3p, mmu-miR-7220-5p, mmu-miR-761, mmu-miR-380-3p,
mmu-miR-34a-5p, mmu-miR-466h-5p, mmu-miR-669d-5p, mmu-miR-883b-3p, mmu-miR-194-5p, mmu-miR-128-3p, mmu-miR-208a-5p, mmu-miR-5113, mmu-miR-1198-3p, mmu-miR-5106, mmu-miR-693-3p, mmu-miR-3073a-3p, mmu-miR-3075-5p, mmu-miR-22-3p, mmu-miR-1934-5p, mmu-miR-497b, mmu-miR-1193-3p, mmu-miR-3100-3p, mmu-miR-505-5p, mmu-miR-3968, mmu-miR-3473a, mmu-miR-324-3p, mmu-miR-135a-2-3p, mmu-miR-383-5p, mmu-miR-3969,
mmu-miR-1943-5p, mmu-miR-142a-5p, mmu-miR-140-5p, mmu-miR-466p-3p, mmu-miR-298-5p, mmu-miR-5124a, mmu-miR-132-3p, mmu-miR-1896, mmu-miR-707, mmu-miR-3471, mmu-miR-381-3p, mmu-miR-190a-5p, mmu-miR-27a-3p, mmu-miR-452-5p, mmu-miR-151-3p, mmu-miR-7231-3p, mmu-miR-680, mmu-miR-3970, mmu-miR-29c-3p, mmu-miR-582-5p, mmu-miR-669i, mmu-miR-3472, mmu-miR-380-5p, mmu-miR-541-5p, mmu-miR-669m-5p,
mmu-miR-466p-5p, mmu-miR-221-3p, mmu-miR-667-3p, mmu-miR-3093-5p, mmu-miR-582-3p, mmu-miR-3095-5p, mmu-miR-7648-5p, mmu-miR-3088-3p, mmu-miR-344d-3p, mmu-miR-181d-5p, mmu-miR-1907, mmu-miR-470-5p, mmu-miR-7650-3p, mmu-miR-466m-5p, mmu-miR-3965, mmu-miR-152-3p, mmu-miR-3473b, mmu-miR-200a-3p, mmu-miR-3474, mmu-miR-203-3p, mmu-miR-490-5p, mmu-miR-665-3p, mmu-miR-297c-5p, mmu-miR-144-3p, mmu-miR-130b-3p,
mmu-miR-466e-3p, mmu-miR-323-5p, mmu-miR-664-3p, mmu-miR-590-5p, mmu-miR-465b-3p, mmu-miR-203-5p, mmu-miR-7a-1-3p, mmu-miR-3106-5p, mmu-miR-1933-3p, mmu-miR-1187, mmu-miR-154-3p, mmu-miR-1843a-5p, mmu-miR-215-5p, mmu-miR-1251-5p, mmu-miR-3100-5p, mmu-miR-5099, mmu-miR-208b-3p, mmu-miR-1946a, mmu-miR-375-3p, mmu-miR-3062-5p, mmu-miR-96-3p, mmu-miR-743b-3p, mmu-miR-421-3p, mmu-miR-501-5p, mmu-miR-361-5p,
mmu-miR-668-3p, mmu-miR-6997-3p, mmu-miR-362-5p, mmu-miR-30b-5p, mmu-miR-691, mmu-miR-671-3p, mmu-miR-669e-3p, mmu-miR-509-5p, mmu-miR-431-5p, mmu-miR-201-5p, mmu-miR-491-5p, mmu-miR-181b-5p, mmu-miR-291b-5p, mmu-miR-5114, mmu-miR-302d-3p, mmu-miR-705, mmu-miR-331-5p, mmu-miR-467b-5p, mmu-miR-93-5p, mmu-miR-343, mmu-miR-3102-5p, mmu-miR-505-3p, mmu-miR-466j, mmu-miR-760-3p, mmu-miR-374c-5p,
mmu-miR-6901-3p, mmu-miR-295-3p, mmu-miR-5110, mmu-miR-3098-3p, mmu-miR-3078-5p, mmu-miR-7684-3p, mmu-miR-714, mmu-miR-3104-5p, mmu-miR-3089-3p, mmu-miR-3066-5p, mmu-miR-3068-5p, mmu-miR-670-5p, mmu-miR-26a-5p, mmu-miR-342-5p, mmu-miR-3057-3p, mmu-miR-222-3p, mmu-miR-290a-5p, mmu-miR-291b-3p, mmu-miR-1194, mmu-miR-3085-5p, mmu-miR-539-5p, mmu-miR-687, mmu-miR-3069-5p, mmu-miR-466m-3p, mmu-miR-875-5p,
mmu-miR-455-5p, mmu-miR-3098-5p, mmu-miR-344f-3p, mmu-miR-1224-5p, mmu-miR-490-3p, mmu-miR-5130, mmu-miR-669e-5p, mmu-miR-5046, mmu-miR-764-3p, mmu-miR-329-3p, mmu-miR-296-3p, mmu-miR-496a-3p, mmu-miR-466e-5p, mmu-miR-1969, mmu-miR-713, mmu-miR-301b-3p, mmu-miR-760-5p, mmu-miR-325-3p, mmu-miR-181a-5p, mmu-let-7g-5p, mmu-miR-453, mmu-miR-344g-3p, mmu-miR-683, mmu-miR-1b-5p, mmu-miR-686,
mmu-miR-31-5p, mmu-miR-883b-5p, mmu-miR-1912-3p, mmu-miR-1928, mmu-miR-29b-2-5p, mmu-miR-804, mmu-miR-449b, mmu-miR-291a-5p, mmu-miR-1936, mmu-miR-872-5p, mmu-miR-30a-5p, mmu-miR-335-5p, mmu-miR-411-3p, mmu-miR-7b-5p, mmu-miR-210-3p, mmu-miR-384-3p, mmu-miR-3070-3p, mmu-miR-106a-5p, mmu-miR-3473c, mmu-miR-126a-3p, mmu-miR-129-1-3p, mmu-miR-195a-5p, mmu-miR-1971, mmu-miR-1950, mmu-miR-5125,
mmu-miR-1197-3p, mmu-miR-2136, mmu-miR-148b-3p, mmu-miR-669c-3p, mmu-miR-684, mmu-miR-465c-3p, mmu-miR-3077-3p, mmu-miR-34c-5p, mmu-miR-5133, mmu-miR-673-3p, mmu-miR-1298-5p, mmu-miR-3082-3p, mmu-miR-365-3p, mmu-miR-346-5p, mmu-miR-214-3p, mmu-miR-3087-3p, mmu-miR-3091-5p, mmu-miR-326-3p, mmu-miR-669a-3-3p, mmu-miR-696, mmu-miR-205-5p, mmu-miR-3073a-5p, mmu-miR-500-3p, mmu-miR-3962, mmu-miR-466g,
mmu-miR-412-3p, mmu-miR-758-3p, mmu-miR-107-3p, mmu-miR-3069-3p, mmu-miR-1958, mmu-miR-410-3p, mmu-miR-876-3p, mmu-miR-16-5p, mmu-miR-679-5p, mmu-miR-3061-3p, mmu-miR-467g, mmu-miR-466a-5p, mmu-miR-320-3p, mmu-miR-1946b, mmu-miR-532-5p, mmu-miR-3071-5p, mmu-miR-5126, mmu-miR-669c-5p, mmu-miR-369-5p, mmu-miR-1306-5p, mmu-miR-5104, mmu-miR-18a-5p, mmu-miR-202-5p, mmu-miR-669h-5p, mmu-miR-297b-5p,
mmu-miR-19a-3p, mmu-miR-674-5p, mmu-miR-511-3p, mmu-miR-6934-3p, mmu-miR-328-3p, mmu-miR-1897-5p, mmu-miR-146a-5p, mmu-miR-1947-5p, mmu-miR-3110-5p, mmu-miR-504-5p, mmu-miR-3074-1-3p, mmu-miR-7217-5p, mmu-miR-466b-3p, mmu-miR-717, mmu-miR-207, mmu-miR-294-5p, mmu-miR-337-3p, mmu-miR-677-5p, mmu-miR-450a-5p, mmu-miR-1961, mmu-miR-1306-3p, mmu-miR-192-5p, mmu-miR-673-5p, mmu-miR-1956, mmu-miR-29b-1-5p,
mmu-miR-3110-3p, mmu-miR-759, mmu-miR-532-3p, mmu-miR-873a-5p, mmu-miR-1191a, mmu-miR-669h-3p, mmu-miR-433-3p, mmu-miR-6418-3p, mmu-miR-493-3p, mmu-miR-3061-5p, mmu-miR-1970, mmu-let-7e-5p, mmu-miR-3473d, mmu-miR-3966, mmu-miR-30d-5p, mmu-miR-429-3p, mmu-miR-448-3p, mmu-miR-466k, mmu-miR-7042-3p, mmu-miR-22-5p, mmu-miR-210-5p, mmu-miR-450b-3p, mmu-miR-338-3p, mmu-miR-29a-3p, mmu-miR-425-5p,
mmu-miR-7663-5p, mmu-miR-879-5p, mmu-miR-300-3p, mmu-miR-301a-3p, mmu-miR-3074-5p, mmu-miR-615-3p, mmu-miR-363-3p, mmu-miR-155-3p, mmu-miR-124-3p, mmu-miR-466f-5p, mmu-miR-3094-5p, mmu-miR-3112-5p, mmu-miR-511-5p, mmu-miR-1264-3p, mmu-miR-7685-5p, mmu-miR-146a-3p, mmu-miR-501-3p, mmu-miR-543-3p, mmu-miR-15a-5p, mmu-miR-345-5p, mmu-let-7b-5p, mmu-miR-374b-5p, mmu-miR-30c-5p, mmu-miR-100-5p, mmu-miR-666-3p,
mmu-miR-3109-3p, mmu-miR-1941-5p, mmu-miR-1190, mmu-miR-29b-3p, mmu-miR-33-5p, mmu-miR-344-3p, mmu-miR-669j, mmu-miR-3963, mmu-miR-574-5p, mmu-miR-143-3p, mmu-miR-3079-5p, mmu-miR-186-5p, mmu-miR-467f, mmu-miR-101b-3p, mmu-miR-370-3p, mmu-miR-3081-3p, mmu-miR-762, mmu-miR-6951-3p, mmu-miR-5098, mmu-miR-92a-2-5p, mmu-miR-654-5p, mmu-miR-24-1-5p, mmu-miR-290a-3p, mmu-miR-26b-5p, mmu-miR-1193-5p,
mmu-miR-486b-5p, mmu-miR-466d-3p, mmu-miR-139-3p, mmu-miR-544-5p, mmu-miR-125b-2-3p, mmu-miR-5120, mmu-miR-122-5p, mmu-miR-142a-3p, mmu-miR-499-5p, mmu-miR-134-5p, mmu-miR-466o-3p, mmu-miR-3076-3p, mmu-miR-188-3p, mmu-miR-5101, mmu-miR-338-5p, mmu-miR-294-3p, mmu-miR-695, mmu-miR-125a-5p, mmu-miR-5132-5p, mmu-miR-3097-3p, mmu-miR-568, mmu-miR-200b-3p, mmu-miR-23a-5p, mmu-miR-292a-3p, mmu-miR-193b-3p,
mmu-miR-1942, mmu-miR-669g, mmu-miR-136-5p, mmu-miR-350-3p, mmu-miR-599, mmu-miR-340-3p, mmu-miR-706, mmu-miR-367-3p, mmu-miR-7013-3p, mmu-miR-216b-5p, mmu-miR-3064-5p, mmu-miR-182-5p, mmu-miR-5128, mmu-miR-1955-5p, mmu-miR-127-5p, mmu-miR-295-5p, mmu-miR-3065-5p, mmu-miR-1960, mmu-miR-432, mmu-miR-211-5p, mmu-miR-330-5p, mmu-miR-1192, mmu-miR-3092-3p, mmu-miR-467a-5p, mmu-miR-5116,
mmu-miR-218-5p, mmu-miR-5617-5p, mmu-miR-17-5p, mmu-miR-544-3p, mmu-miR-140-3p, mmu-miR-1906, mmu-miR-877-5p, mmu-miR-1264-5p, mmu-miR-133b-3p, mmu-miR-763, mmu-miR-1948-3p, mmu-miR-151-5p, mmu-miR-5129-5p, mmu-miR-3074-2-3p, mmu-miR-466d-5p, mmu-miR-199a-3p, mmu-miR-7680-3p, mmu-miR-3058-5p, mmu-miR-5135, mmu-miR-138-5p, mmu-miR-127-3p, mmu-miR-5123, mmu-miR-3057-5p, mmu-miR-466i-3p, mmu-miR-692,
mmu-miR-1902, mmu-miR-297b-3p, mmu-miR-1188-5p, mmu-miR-302a-3p, mmu-miR-1929-5p, mmu-miR-335-3p, mmu-miR-3064-3p, mmu-miR-451a, mmu-miR-7018-5p, mmu-miR-7026-5p, mmu-miR-697, mmu-miR-881-3p, mmu-miR-129-2-3p, mmu-miR-183-5p, mmu-miR-20b-5p, mmu-miR-6945-3p, mmu-miR-376b-3p, mmu-miR-3095-3p, mmu-miR-21a-3p, mmu-miR-465c-5p, mmu-miR-28c, mmu-miR-488-3p, mmu-miR-466c-3p, mmu-miR-7578, mmu-miR-466f,
mmu-miR-466l-5p, mmu-miR-653-5p, mmu-miR-126a-5p, mmu-miR-5121, mmu-let-7a-5p, mmu-miR-2183, mmu-miR-3090-3p, mmu-miR-679-3p
